alcoholic cardiomyopathy
Saccharomyces cerevisiae S288C, Alliance of Genome Resources disease annotations

Disease of CARDIAC MUSCLE resulting from chronic excessive alcohol consumption. Myocardial damage can be caused by: (1) a toxic effect of alcohol; (2) malnutrition in alcoholics such as THIAMINE DEFICIENCY; or (3) toxic effect of additives in alcoholic beverages such as COBALT. This disease is usually manifested by DYSPNEA and palpitations with CARDIOMEGALY and congestive heart failure (HEART FAILURE).

Identifier: DOID:12935
Synonyms: alcohol-induced heart muscle disease; dilated cardiomyopathy secondary to alcohol
Parent terms: is a extrinsic cardiomyopathy; is a Alcohol-Related Disorders
Evidence codes: IEA electronic annotation

Associated genes (3):
- AAC1 (ADP/ATP carrier protein AAC1): marker via orthology, IEA based on Slc25a4 (Rno)
- AAC3 (ADP/ATP carrier protein AAC3): marker via orthology, IEA based on Slc25a4 (Rno)
- PET9 (ADP/ATP carrier protein PET9): marker via orthology, IEA based on Slc25a4 (Rno)
